Organism: Homo sapiens
Source: Enrichr library COVID-19 Related Gene Sets 2021
Set type: gene sets from coronavirus studies: infection signatures, host interactors and screen hits
Resource: https://maayanlab.cloud/covid19/

Genes (474):
AASS, ABCA3, ABCB6, ABCC10, ABCD4, ABHD14A-ACY1, ACAA1, ACACA, ACADVL, ACTR1B, ADAMTSL4, ADARB1, ADCY7, ADGRE5, ADGRG6, ADIRF, AGAP6, AGO1, AKAP1, AKAP9, AKTIP, ALG3, ALS2CL, AMH, AMOT,
AMPD2, ANKRD13B, ANTXR2, AP1G2, APH1B, ARHGAP29, ARHGAP33, ARHGAP4, ARHGEF1, ARHGEF17, ARHGEF19, ASAH2, ASPM, ATAD3B, ATF6B, ATG16L2, ATG2A, ATG9A, ATN1, ATP13A1, ATP1A3, ATP8B3, ATXN2, ATXN2L, ATXN3L,
BCAS3, BDH2, BIVM-ERCC5, BRICD5, BTG1, CAD, CALCOCO1, CBS, CBX7, CCDC102B, CCDC169-SOHLH2, CCDC74B, CCNL1, CCNL2, CD37, CDC20, CDC25B, CDCA3, CDH24, CDK10, CDK11A, CDK5RAP3, CDK6, CDKN3, CELSR3,
CENPI, CENPT, CEP76, CGB8, CHKB, CHORDC1, CHTF18, CIT, CLCN2, CLK1, CNR1, CNTNAP1, CNTROB, COL7A1, CPNE7, CPSF1, CPT1B, CTAGE8, CTBS, CTSA, CUTA, CYP1B1, CYP2C8, CYSLTR1, CYTH2,
D2HGDH, DCLK2, DCTPP1, DDX10, DDX11, DDX51, DDX56, DENND3, DGAT1, DGKQ, DHX35, DICER1, DISP2, DMPK, DNAJB9, DOCK5, DOK3, DPH2, DPP7, DST, DTX3, DYNC1H1, DZANK1, E2F2, EGFL8,
EIF4A2, ELMOD1, EMC1, EME2, EML3, ENGASE, ENTPD4, ENTREP2, ERCC6, ESPL1, F11R, FAM110A, FAM117A, FAM13B, FAM156A, FAM193B, FANCD2, FAR2, FASN, FASTK, FBXL6, FBXL8, FCGBP, FOXN3, FSD1,
FSD2, FZD7, GAA, GABBR1, GCN1, GDPD3, GEMIN8, GGA3, GHR, GIGYF1, GNB1L, GOLGA8A, GOLGA8B, GOLGA8R, GPAT2, GPCPD1, GPHRB, GPT, GRIN2D, GTPBP2, HAUS5, HBP1, HCFC1, HCFC1R1, HEATR1,
HNRNPH1, HOXB3, HSF4, HSPA1A, HSPA1B, HSPA8, HSPG2, HUWE1, HYLS1, IFT122, IGF2BP1, INPP4A, INPP5E, INTS3, IPMK, IQCJ-SCHIP1, IQGAP3, IRF2BP2, ISY1-RAB43, ITPR2, IVNS1ABP, JAG2, JMJD7-PLA2G4B, KCNQ5, KIAA1549L,
KIF18B, KIF7, KLB, KLF11, KLF9, KLHL12, KLHL17, KMT2B, KNTC1, L3MBTL2, LAG3, LAMB2, LARP1, LCAT, LDLR, LENG8, LLGL1, LMLN, LPIN1, LRP5, LRR1, LRRC14, LRRC37A, LSS, LTB4R,
LTBP4, LY6G5B, MACF1, MAMDC4, MAN2C1, MAP3K3, MAP4K1, MBD6, MBNL2, MBTD1, MDN1, MED12, MEN1, METTL17, MICAL1, MLLT1, MNMIP1, MNT, MORC2, MPPE1, MROH1, MROH6, MSANTD3-TMEFF1, MSL2, MTRNR2L1,
MTRNR2L4, MTRNR2L6, MTRNR2L8, MUS81, MUTYH, MYH14, MYH15, MYH3, MYO19, MYSM1, NADK, NAPRT, NAV3, NBEAL2, NBPF6, NCAPD2, NCKAP5L, NDOR1, NDUFV1, NEMP1, NEURL4, NFATC4, NISCH, NKIRAS1, NKTR,
NLE1, NLRP1, NOL6, NOTCH2, NPIPA2, NPIPA5, NPIPA7, NRBP2, NUDT22, NUP210, NUP214, NXF2, NXNL2, ODF2, OGFOD2, OGT, OSBPL3, OSBPL7, OTUD6B, P2RY8, P3H1, PABPC1, PABPC1L, PABPC4, PAN2,
PAPOLG, PCDHA12, PCDHGA3, PCED1A, PCID2, PCLO, PEG3, PFAS, PIAS3, PIDD1, PIEZO1, PIGO, PIKFYVE, PILRB, PKD1, PKP4, PLA2G7, PLAT, PLEKHG4, PLEKHG5, PLPP2, PLTP, PLXNA1, PNMA3, POLD3,
POLG, POMT2, PPAN-P2RY11, PRKDC, PRPF8, PRRC1, PRRC2A, PRSS53, PTP4A3, PUM1, PUS7, PXK, QTRT1, R3HDM2, RAD52, RAD54L, RAD9A, RASSF7, RBM14-RBM4, RECQL4, RGS5, RHOT2, RHPN1, RIN1, RNF213,
RNF44, ROBO3, RTEL1, RUMY2, RUMY3, S100A2, SBNO2, SDAD1, SEC24C, SESN2, SETD5, SETD6, SFI1, SGO2, SGSM2, SGSM3, SH3PXD2B, SHISA5, SIN3A, SKIC2, SLC12A9, SLC23A2, SLC25A10, SLC26A1, SLC26A11,
SLC26A6, SLC27A3, SLC29A1, SLC38A2, SLC38A9, SLC4A7, SLC52A2, SLC5A6, SLC75A1, SLX4IP, SMARCAL1, SMG1, SOX12, SPATA13, SPATA20, SPG7, SPNS1, SPPL2B, SRGAP2B, SRRM2, STAG3, STAT2, STEAP2, STK11IP, STK36,
STK38, SUV39H1, SYNGAP1, SZT2, TAF1C, TAF1D, TBC1D25, TCIRG1, TDRD12, TDRD9, TECPR1, TEPSIN, THADA, THBS3, TICRR, TIPARP, TLE3, TLL2, TMCO6, TMEM131, TMEM175, TMEM240, TMEM259, TMEM94, TNFRSF25,
TNPO2, TONSL, TP53TG3C, TREX1, TRIM66, TROAP, TUBGCP6, TYK2, UBAP2, UBN2, UHRF2, ULK3, USP10, USP19, USP21, USP49, USP54, UTRN, VAMP3, VARS2, VPS36, VPS52, WDR19, WDR24, WDR27,
WDR62, WDR75, WDR83, WDR90, WEE1, WNT5B, WRN, YBX2, YJEFN3, ZBTB45, ZDHHC14, ZDHHC18, ZFYVE26, ZMIZ2, ZNF195, ZNF274, ZNF276, ZNF341, ZNF367, ZNF418, ZNF674, ZNF692, ZNF880, ZNG1C

Set: 500 genes down-regulated by SARS-CoV-2 in human H1299 cells at 4h from GSE148729 mock
Study: GSE148729
